# Rnf2 (ring finger protein 2) (part 4 of 4)

Organism: Mus musculus
Source: TFLink, small- and large-scale evidence

Targets, continued:
Ndufv1 Ap1s1 Cnst Ost4 Prok2 Vps13b Tex9 Wdr17 Aco1 Ccser1 Tmem60 Tox2 Txndc9 Dock10 Bacc1 Clvs1 Mnmip1 Wdr81 Phax Kcnk18 Syf2 Cmas Plekha3 Sphkap Ccnb1ip1
Actn1 Zfp101 Wnt11 Spmip9 Dock2 Zfp518a Ihh Fam161a Prim1 Tspan9 Fkrp Nefh Spcs2 Polr2j Btbd10 Zbtb21 Trpc1 Mrrf Phf5a Pcdhgb4 Arhgef6 Olfm3 Plcg1 Ube4b Susd4
Ccar2 Sh3rf1 Il12rb2 Map4k5 Gbp2b Tdrd9 Mcfd2 Tgfb3 Fam107a Rims4 Fam163a Clpp Gabbr1 Adat3 Elavl2 Rbm22 Sycp1 Pdzrn4 Cntnap1 Rhoc Zfp458 Armc2 Zfp398 Pcdhb3 Npffr1
Ino80d Slurp1 9030612E09Rik Tars2 Tcf7 Pgpep1l Frmd8 Gstp2 Trf Vrk2 Ablim3 1700013H16Rik Ednra Zfp105 Gm38303 Chp2 Atosa Lrrc34 Erlin1 Robo3 Mapk8ip3 Lhx3 Glmn Nasp Zfp865
Ttc41 Trav6-3 Naa60 Mrpl34 Hoxa3 Smim1 Pxdn Axin1 Cetn3 Hs3st6 Angptl4 Drgx Itga2b Gas2 Hddc3 Sel1l3 Gm26602 Brinp2 Shh Kcne4 Tenm1 Vma21 Mettl8 Mfap1b Ptprj
Ahsa1 Llph C8b Dach2 Faap100 Umodl1 B3gnt7 Itgb1bp1 Ifit1bl2 Nr2f6 Fgf23 Pianp Tinagl1 Fam110d Cilk1 Mmachc Lpcat3 Gm9949 Klhl5 Riox2 Syce1l Ppm1f Mcoln1 Abhd6 Rnf152
Emp2 Bloc1s4 Ttll4 Smad7 Iffo1 Dtnb Ctnna1 Pabir1 Dram1 Vwf Avpr1b Clk1 Ssr3 Zfp974 Pclaf Hsp90b1 Malt1 Kcnb1 Snupn Rab35 Fam91a1 Cimip2b Elfn2 Ten1 Zfp637
Micu2 Slc25a14 Cox8a Uhrf1 Cables2 Olr1 Hsd17b12 Chek2 Gatad2b Gbp10 Birc3 Pla2g15 Prkar1a Snx10 Pum3 Srsf1 Chkb Sncb B9d1 Zfp598 Slc22a19 Ano9 Gigyf2 Tmem88 Zfp711
Batf2 Pcbp4 Zbtb32 Msmo1 F9 Wfdc5 Frmpd1 Stmn1 Aimp1 Ttll6 Zfp560 Sema4a Cacna1a Rbm12b1 Poglut1 Ssr2 Fbxl6 Zfp42 Fpgs Pheta1 Adam15 Tmem39b Itga8 Jund Atg5
Kcns3 Bloc1s5 Selenop Glra2 Dkk2 Nlrp10 Zfp93 Noxa1 Clstn3 Ica1l Sh3d19 Lhfpl7 Cyp20a1 Ythdc2 Naxd Adgrf5 Mki67 Shtn1 Mtch2 L3mbtl3 Chrd Tshz1 Rgp1 Abca4 Dnah7b
Gm10964 Dmp1 Pwp1 Lamb2 Gpr84 Csdc2 Or10ad1b Sv2c Uri1 Cass4 Zfp513 Kyat1 Rhou Zdhhc12 Ring1 Ddah1 Rprml Oprl1 Reep5 Mdm2 Smpdl3a H1f4 Cdh12 Taf7l Hnrnpdl
Mpc1 Gopc Zfp113 Fundc1 Atg16l1 Map6d1 Cops4 Sgce Ehd1 Mpc2 Npy4r Gm10203 Gm9936 Zfp937 Senp1 Slc4a9 Pigs Rhob Rbm47 Chpf Nt5c3b Mtcl1 Nup210l Fahd2a Tmem258
Dph7 Gm9978 Lif Acot12 Or10q3 Synpo2l Slc19a3 Rps5 Nop10 Tcea3 Incenp Plppr4 Wnt3 Xpot Vax2 Tmem116 Cntnap4 Neurod4 Il4i1 Neurod1 Mcam Vegfd Pkp4 Pex19 Ddx46
Pcsk6 Rac3 Hyi Fzd1 Ndel1 Amz1 B3gnt5 Golga3 Rnasel Lipa Zfp760 Tcf19 Aoah Rplp0 Fut2b Mlec Cimip4 Copa Trdj1 Exoc8 Rprm Ano7 Ccpg1 Thap1 Exoc1
Osbpl8 Magt1 Lypla1 Plekhg6 Wdr27 Crip1 Tnni2 Rnf14 Neurod2 Cadm4 Atp1b1 Penk Cd52 Helt Scrt1 Commd8 Siah3 Neto1 Smoc1 Barhl2 Hibadh Higd2a Csk Cln3 Cct4
Nxpe2 Kctd17 Ubap2 Trgv3 Ptcd1 Fam149b Hrh3 5730522E02Rik Mx1 Dbi Ndufa6 4933406P04Rik Prn Nubp1 Mtmr6 Stx6 Agrp Wsb2 Ifit2 Tma7 Corin Tti2 Vars2 Or51a6 Rela
Tdrd3 Zmym1 Fignl2 Gm10645 Trarg1 Dynlt2b Wnt1 Edem3 Gns Eif1 Chst1 Ccnd1 Fam219a P2ry10b Fhod1 Csnk2a2 Selenot Ppp1r3g Grik2 Krt18 Tubb6 Gna12 Or51f2 Lgals3bp Trrap
Tlcd5 Gem Spata20 Engase Oaz3 Rasl10a Zfp2 Cd6 Tspan31 Zmat5 Vrtn Pgs1 6030469F06Rik Tns4 H13 Nol9 Kmt2d Fev Slain1 Rwdd2a Sec23ip Dnmt3b Hydin Psmd3 Cd37
Dnah14 Qrfp Tbc1d10c Sowahd Adgrl1 Rnf13 Fam32a Fdx2 Tsn Entpd8 Sack1f Lars2 Gpc3 Bckdhb Cox5a Prss50 Trbj1-2 Caps2 Pitpnc1 Oas1b Rtf2 Frat1 Afap1 Uevld Foxr2
Pikfyve Ankle2 4930523C07Rik Runx2 Zfp174 Cwh43 Rab20 Kin Gfap Lipk Wars2 Or1e21 Hcrtr2 Gbp2 Bcl2l14 Gm13199 Sdk1 Pik3r6 Ccdc125 Derl1 Dkk3 Plpp4 Nr1h5 Serinc4 C1galt1
Pdcl Trim34a Casp3 Kctd19 Il7r Cryzl1 Celf4 Nfasc Ndufb11b Phospho1 Parm1 Bicd1 Nfkb1 Nkg7 Cog8 Mapk8 Insig2 Trpm2 Zfp879 Mtnr1a Meis2 Dmxl2 Sulf2 Ptn Katnip
Rrp1 Ccdc177 Cfh 4932414N04Rik Pik3c2a Efhc1 Zfp942 Spint2 Asb16 Igf2 Ugt1a1 Spata46 Sec14l5 Napepld Cyba Wbp11 Pcdhga7 Ahctf1 Hmx3 Akirin2 Fgfr3 Noazfp Cenph Bfsp2 Matn2
Usp39 Tmem175 Ephb4 Ggnbp2 Ptcra Diaph1 Csmd3 Slc50a1 Map3k9 Rnf34 Fbxw2 Tspan3 Lpin1 Mcm10 Slf1 St6galnac3 Gimap4 Foxk2 Usf2 Cdc50a Tbc1d5 Zfp24 L3mbtl4 Ugcg Nkx3-1
Gramd1b Sox15 Tmem97 Gm12830 Crygb Pdp2 Zc3hc1 Ighv1-82 Map2k2 Klhl14 Syde2 Pgbd1 Hyls1 Foxl3 Jpt2 Arhgdig Dlg3 Kcnab2 Mad2l1bp Ino80b Igkv8-21 Crcp Cgas Ssc4d Wdr45
Arl8a Kdm3a Polr2h Sema3b Plbd2 Saxo1 Zc3h10 Nit1 Cnmd Myo7a Tmem222 Nup58 Ehbp1 Pde4b Efna1 Ifi213 Itga1 Fimp1 Tmem102 Aldh1l2 Itpkc Smtnl2 Lipm Zfp316 Slc41a1
Vps13d Gins2 Cped1 Spats2 Spata6l Flvcr2 Agtrap Oaz2 Babam2 A930003A15Rik Arhgef4 Itsn1 Wtap Dld Nap1l5 Lamc3 Acap1 Ago4 Phlpp1 Stox1 Sfmbt2 Wdr62 Cert1 Ptx3 Bloc1s2
BC025920 Got2 Sh3bgrl Slc6a2 Tti1 Ighv6-4 Mrpl38 Ppfia1 Lyset Sim2 Dhh Tmem163 Galnt10 Invs Glrx5 Sypl2 Arl4a Mtx1 Eif4e2 Tfcp2 Psme1 Gm20481 Vps41 Klf5 Specc1
Hspe1 Otop2 Nr1h3 Krtap16-1 Foxo6 Tatdn3 Pmp22 Tox3 Chd2 Or8u8 Tspan11 Sntg2 Fmn2 Them5 Slc17a2 Dok2 Gpr137c Wwtr1 Cdk5rap1 Ptch2 Kcnj12 Il17rb Nfic Phrf1 Ak9
Slc2a8 Strbp Ffar4 Sin3a Ptprt N4bp2 Zfp691 Rtl8c Rit1 Zfp28 Snf8 Hgs Tshr Vamp3 Omt2b Gpr171 Lrrn4 Sema3e Med18 Tent2 Jag2 Ift27 Ints6l Dhfr Gm10447
Eci1 Thrsp Dnah5 C8g Tpm4 Sntb1 Mob2 Kdm5a Hspb1 Xbp1 Cyp27a1 Sirt6 Pde3a Gm10295 Gpr157 Zmpste24 Npas1 Map3k21 Or1r1 Il22ra2 Ism1 Mix23 Med19 Cage1 Marchf6
Foxa2 Umad1 Tab1 Adra1d Gm11939 Cryba2 Mab21l3 Ccl9 Pax3 Slc15a3 Cyb5b Tasp1 Ptpru Pnma2 Spa17 Agap2 Cops7b Cdk16 Acot11 Septin7 Pex6 Gabrb2 Cdadc1 Luc7l2 Med1
Niban1 Clec2d Prl6a1 Trappc3l Vgll2 Chst15 Zc3h12a Gm10382 Gm13030 Gsdmd Nucks1 Mad2l1 Fbrsl1 Pou6f1 Rangap1 Btg3 Cactin Arhgef38 Castor1 Gbp6 Arhgap28 Mfn2 Faiml Cd28 Smad6
Zscan12 Trim28 Rnf122 Pcdhac2 Ldb1 Polk Mc3r Hexb Zscan22 Btf3l4 Prr36 Ighj2 Lypd6b Sec31b Cep104 Cyth4 Smap1 Acoxl Smim30 Entpd3 Atp1b2 Ddx28 Cnpy4 Ubl5 Osbpl11
Camsap1 Speer4e2 Hspa1a Maged2 Crtc2 Iah1 3110001I22Rik Dipk1a Pptc7 Prss41 Tgfb1 Lep Vmn1r4 Tcaim Jaml Pcgf6 Lrp12 6820408C15Rik Tmem80 Sema4c Magohb Lsm12 Slc24a3 Basp1 Vmp1
Arhgap10 Armc10 9030624G23Rik Slc7a11 Rabggta Mphosph10 Prxl2a Fabp6 Prkch Gm8108 Dop1b Sell Cnot6l Dgkz Aadat Ank3 Cyp7a1 Ucn Trip12 Rp2 Gm9922 Ctcfl Cwf19l2 Nxph3 Map3k8
Crispld2 Gm9945 Asap1 Ikbkb Trmt13 Msrb2 Spag7 Or8s2 Zmym6 Cilp2 Ets1 Sertad1 Lcorl Acp3 Aifm1 Steap2 Tgm3 Rbmxl2 Pea15a Ift54 Tiam1 Zfp949 Hoxc5 Fxyd7 Rab18
Stx1b Clca1 Trim45 Sec61a1 Map7d1 Zfp628 Nudt6 Ccdc87 Antxr2 Fam133b Mapre2 Parp11 Cblc Prpf40a Pias3 Grap2 Stradb Mib1 Fbxl2 Ankrd13d Ccdc61 Adamtsl1 Camk1g Kif2a Zscan26
Rabgef1 A830031A19Rik Pigm Acsl1 Slc26a1 Atp8b4 Alas1 Smad9 Ndufa7 Birc7 Nr1i3 Irf2bp2 Prim2 Ifi207 Pcmtd2 Ntn1 Nol11 Daam1 Cln8 Cd300ld Zfyve16 Itga2 Osbp2 Gpr141 C2cd4c
Glis3 Gpihbp1 Fos Aga Zswim2 Zfpl1 Ccl20 Sox30 Cyp4f16 Coa3 Adam22 Stk38 Cfap70 Ifngr2 Fignl1 Zik1 Dennd6b Exoc5 Serping1 Hoxa1 9430015G10Rik Smtnl1 Trim13 Acad9 Dync2i1
Zfp341 Ttc34 Arhgap11a Mcm4 Gabra5 Phldb3 Dazap1 Uba3 Rasal1 Gm5414 Ddx50 Gipc1 Wdfy4 Pttg1ip Xrn1 Alox8 Cd3d Eef2k Hbq1a Gja4 Got1l1 Slc35c1 Fcrla Iws1 Relt
Crtc1 Maoa Dut Spr G0s2 Cym Cct8l1 Manbal Rpl24 Degs2 Bpifb6 Ecsit Cs Cabp7 Bche Pdcd4 Kdelr1 Gtf2ird1 Fkbp6 Dgka Aldh1b1 Rab11fip1 Pmvk Tnfrsf8 Trim58
Dele1 Elobl Septin10 Capn8 Trim6 Hus1b Grwd1 Etv6 Gm13889 Srpk1 Fancb 1700128F08Rik Rnf170 Spdye4b Emx2 Zfp664 Ubap2l Nrxn2 Rasa1 Crisp1 Ocm Mccc1 Gatm Rnf8 Egr1
Unc5a Il18r1 Tex13b Foxj3 Stambpl1 Zbtb3 Tango2 Tmem86a Fbxo25 Xylt1 Vsnl1 Lclat1 Oxnad1 Aqp7 Skap2 Maml2 Senp2 Shcbp1 Psmc4 Zfp846 Tmt1a3 Kdf1 Nacc2 Cdkn2b Myo15b
Cdh4 Grin2c Zc3h4 Chac2 Mkln1 Nat2 Gpr107 Sh3pxd2a Polr3c Ndufa3 Sp9 Cenpx Fam89a H2bc9 S100a9 Exo1 Mymx Snx8 Mfsd2a Six4 Znhit1 Surf1 Src Lingo4 Npepl1
Ighmbp2 Cenps Barx1 Atp6v1f Rnaset2a Larp6 Ptpn11 Stk32c Lrrc3c Igfals Atp2a2 Btk Klhl25 Uaca Brap Bglap3 Klhl6 Mepe Dido1 Ero1a Arid3c Fem1b Rif1 Pja2 Gcm2
Ppp4r1 Csgalnact1 Brd2 Scrn2 Zfp385c Rpl36 Trappc9 Tdg Or4c10b Ccdc59 Tanc2 Fate1 Agpat1 Dusp19 Gpr45 Cog5 Nucb2 Zfp160 Acp1 Zfp940 Tab2 Maea Zfp551 Siral2 Tfe3
Ints11 Tert Slc6a8 Ier3 Gm10190 Ampd2 Cnot6 Ap1ar Arpin Sgsm1 Ndufaf7 Afg3l2 Kif6 Ube2s Asmt Cox14 Mybbp1a Chml Phactr2 Sh3bgrl2 Spata17 D030025P21Rik Gm28053 Zscan10 Zfp64
Ttc22 Camk2a Ezh2 Alkbh7 Erbb4 Brinp1 Ipo8 Znrf3 Kctd9 Trbj2-3 Arhgef10l Ly6c2 Cox7b2 Ube2t Zdhhc18 Adamtsl3 Syne4 Ppp1r2 Gpx7 A930033H14Rik Htr5a Tmem263 Pik3r1 Lox Togaram1
Wdr4 Vamp5 Cyp2j7 Or9g3 Wnt3a Sgo2b Dlx4 Meis3 Mllt1 Tmem183a Yae1d1 Tnp2 Adm2 Bnip2 Atp5mc1 Sstr4 Kdm1b Atoh8 Ppfia4 Tjap1 Tmem248 Slc60a2a Crybg3 S100a11 Nrep
Traf5 Prtn3 Lrch1 Dmtf1 Lck Nr2f1 Synj1 L3hypdh B4galt2 Snca Swi5 Zfp27 Gm37240 Sbds Nedd8 Prok1 Cct6b Spin4 Zeb1 Wnt4 Cog4 Lrfn5 Fam114a1 Dcun1d5 Cat
Cdc26 Clca2 Lpar1 Mageb16 Fcmr Gmfg Bbs4 Sprr1a Rps6ka1 Gar1 Pofut4 Cd44 Zcchc9 Ckap2 1810062G17Rik Ficd Tmtc1 Sec24d Dnajc14 Zfp345 Sms Sox13 Numbl Elp6 Snx25
Cenpw Tas1r1 Fancd2 9130230L23Rik Gata2 Qpctl Artn Slc39a6 Sf3b2 Tex19.1 Srgap3 B4galt6 Slc4a7 Trip11 Ngdn Rnf126 Tubgcp4 Tvp23a Armc3 Tmem179b Mgat2 Tbc1d32 Ifna16 Cenpt AU041133
Sipa1l3 Akr1c13 Gca Sft2d2 Brd1 Oplah Dusp26 Rdh12 Gpc4 Cdh9 Atp6v1b2 Gpn2 Usp47 Cd164l2 Rnf112 Wdhd1 Galnt15 Lrrc56 Slc25a22 Plekhm2 Coa6 Tifab Tmem256 Pfpl Clic1
Dnai2 Sgsm3 Ly6g6d Spc24 Tmem65 Haus3 Bcl10 Slc27a5 Papolb Zfp688 Ropn1l Stac Garem1 Sp8 Pwwp3a Coasy Ebf1 BC034090 Zdhhc13 Raf1 Megf8 Psg22 Rassf9 Scp2 Rnf167
Chrna7 Dmrt3 Hoxa5 Itih5 Pknox2 Mief2 Nr4a2 Snrnp35 Trap1a Spmip7 Irx6 Shox2 Fxn Fndc3b Rnf5 Arrdc1 D930048N14Rik Alcam Stag3 Cd36 Wscd1 Usp53 Ecpas Nadk Or51q1
Vapa Angpt2 Mc1r Mark1 Igsf11 Hs6st3 Trav23 Psap Ptprk Smg5 Tmem214 Zfp119a Slc25a24 Itfg1 Zfp526 Supt4a Pcdhb7 Hs2st1 Mindy1 Mylk3 Slc44a3 Cdca4 Pygo1 Plaat3 Slc39a13
Ogfrl1 Arfgap3 Pou3f1 Mlst8 Mtfr1l Abcf1 Eps8 Cbx2 Pdzd11 Plxna3 Ankrd37 Lipi Susd6 Zmat4 Epha8 Pdgfra Ddias Cnpy1 Rgs20 Phpt1 Dusp7 Sorcs3 Vnn3 Ralbp1 Wipf3
Naa35 Ncan Icam2 Csnk1g1 Mageh1 Slc40a1 Msx3 Or8k16 Tnfrsf9 Pdik1l Sh3bp2 Dpp4 Rps6ka4 Mrps14 Dmd Rpl17 Tpmt Pgghg Vps4a Pagr1b Rcsd1 Trim59 Rrh Clec4f Commd10
Pigb Acsm2 Klhdc1 Htr2b Tcp1 Agpat3 Rnf130 Sprn Slc43a3 Ddah2 Slc25a17 Camta2 Atp5pf Gpatch8 St6galnac5 Kera Emc7 Dph5 Pbdc1 C1qtnf12 1700010I14Rik Chrnb3 Immp2l Pgf Zfp3
Kcnk10 Dll3 Acad11 Utp14a Senp8 Chtf18 Klhl3 Gm20503 Mgll Mcm2 Arhgef16 Vbp1 Pmepa1 Ccdc138 Slc26a3 Specc1l Hecw2 Spon1 Psmd8 Mmrn1 Septin9 Dbf4 Dnlz Trak2 Tom1
Phip Hmga1 Aldh4a1 Zbtb16 Trex1 Ccdc92b Me1 Igkv2-112 Ppp1r35 Luzp1 Fancl Kcnj8 Abhd13 Edn2 Btg1 Vstm2a Epha3 Nbr1 Tram1l1 Cald1 Zswim4 Misp3 Rgs22 Ptchd3 Smarcc2
Efhd2 Syt1 Mylip Clasrp Pdpr Tnk2 Snap25 Dao Eps8l2 Ezh1 Gk2 Atp6v1h Scyl3 Emc9 Zdhhc5 Arhgap8 Gtpbp2 Ap1m2 Sdhaf3 Fundc2 Ftsj3 Sec61b Golga1 Trim80 Dll4
Dlx2 Mras Kti12 Foxo3 Bmx Wdr5b Sec16a Lrrcc1 Cfap20 Dbndd2 Sesn2 Usp32 Mmp14 Trbv5 Rab28 Gba2 Tmem9 Dclk3 Ccdc33 Fryl Bag3 Uap1 Atp6v1a Nkx2-1 Cd248
Lratd2 Foxd1 Marchf7 Tspan10 Atpaf2 Triobp Slc25a54 Txnrd3 Suz12 Def6 Baiap3 Asrgl1 Plod1 Cops2 Cttnbp2nl Metrnl Uqcc2 Zfp947 Zfp707 Cdkl2 Fnip2 Ccnh Cmtm4 Syncrip Gstk1
BC024978 Cd244a Tob2 Zc3h7a Barx2 Dhx40 Wbp1l Lpcat4 Manea Prkcsh St8sia3 Pik3r5 Zfp68 Egr3 Gm10720 Gpd1l Crisp2 4933427D06Rik Actr2 Phf24 Gps1 Cd47 Ptpn5 Npff Rai14
Bace1 Gnb5 Prdm8 Ccdc32 Vps45 Kcnc3 Serp1 Lim2 Itgb3 Sgpp1 Ccdc92 Dgcr8 Rtn4rl2 Ranbp9 Hltf Etv1 Gm27027 Ceacam1 Bglap2 Hunk Cmtr1 Xpa Ctla4 Bsx Tmem242
Trim52 Fanca Dcaf12 Smad3 Tusc1 Slc39a11 Hyal5 Tulp1 Relb Smyd4 2310009B15Rik Pigt Abca15 Rhox6 Tlcd2 Tmem196 Fdx1 Ppp1r15a Dse Ifrd1 Sh3glb2 Slc16a10 Marchf3 Spem2 Ahcyl2
Gatd1 Tfam Cndp2 Lrguk Chrm5 Rcan2 Tbccd1 Tedc2 Cxcl1 Samd12 Nfkb2 Bmp8b Taf1c Rec114 Lingo2 Tlx2 Erap1 Acot4 Clec1b Exd2 Amigo2 Cklf Clmp Serpinb1a Scpep1
Skic8 Fam174a Timd4 Synj2 Cd84 Acta1 Trgv2 Ddx21 Tusc2 Nr3c2 Epb41l4b Cab39l Plppr3 Trim44 Bpifb2 Trmt10a Fosl2 Tbc1d23 Prkra Dek Cep89 Strn Coq7 Sspn Cpne7
Psd2 Zfp37 Cox20 Prkd3 Mkx Adam17 Sirt2 Pld1 Gm5460 Kif28 Fscn3 Ap1m1 Rock2 Mrpl36 Golga4 Tekt3 Nsmaf Ifi47 Scyl1 Mterf4 Naglu Igfbp6 Spag5 Rin3 Prrg3
Slc35e4 Smg7 Igsf9 Fam53a 4930579F01Rik Trgv4 Yipf4 Dydc1 Caly Dtx3 Thpo Mmp25 Arhgap45 Cdon Sytl2 Fxr2 Zfp768 Samd10 Aqp11 Dpm3 Dtwd2 Rftn2 Tcf12 Nras Olfm1
Cep83 Hint2 Aifm3 Stard9 Hcn3 Irf6 Asb6 Arc Ehf Ap2m1 Atp8a1 Cpt1a Gsg1l Lman1 Itgb2 Neil3 Cnih3 Lrrc41 Igkv4-78 Hnrnph2 Pycr2 Mtm1 Cadm1 Eif2b1 Simc1
Kng1 Plxna4 Zfp764 Rimbp2 Fzd6 Ebp Zfp738 Cplane1 Prf1 Dcaf15 Pcdh18 Snx9 Pcdhga8 Ypel1 Cdyl2 Nanog 1700001K19Rik Rab24 D7Ertd443e Tie1 Cry1 Pigo Klra17 Cdh8 Dnttip1
Anpep Lrrc23 Cnot1 Apbb1ip Rxfp2 Stx11 Hat1 Rbl1 Tspo2 Cox6b1 Rasgrp2 Il36rn Zcchc3 Frs3 Bola3 Adpgk D330020A13Rik Homer1 Igf2bp2 Dhx34 Ostf1 Eefsec Suv39h2 Ahrr Otud4
Gls Tuba1a Gpr137 Ighd1-1 Gpn1 Mgat1 Cacng7 Grin1 Pdilt Megf11 Utp6 Rpl9 Skida1 Ostc Sec16b Or2b11 Phactr1 Unc5cl Fbxl21 Tmem127 Calhm3 Tspan14 Sox4 Emc4 Serpinb6c
Rfc1 Or4k51 Zfp280d Ociad2 Iglv3 Gng5 Clec4g Ms4a4b 4931429L15Rik Zfp956 Ube2h Scrt2 Ptx4 Trgj4 Pcdhga3 Pfdn2 Mx2 Nudt8 Cpn1 Enpp2 Ruvbl1 Dennd3 Zfp143 Erc1 Fbxo47
Was Slc35f3 Gm42957 Ddt Gm8237 Unkl Amd1 Isyna1 Rc3h2 Aars2 Gh Ctbs Cebpd Bhlhe22 Gabarapl2 Polh Gm20479 Dimt1 Zfp362 Il7 Eaf2 Gabrp Zfp69 Prpf4b Rictor
Slc20a2 Igf2r Plekhh1 Zfp7 Rapsn Gtf2a2 Mest Vav1 Ccr8 Shc3 Pak2 Atp2b2 Anxa11 Arl5c Tspan12 Irak1 Zc2hc1a Glmp Tomm5 1810049J17Rik Mcpt4 Cdc42ep1 Rprd1a Tmbim6 Zpr1
Nim1k Csnk1g2 Cpa4 Fcgrt Hoxc8 Zfp579 Irak1bp1 Ino80 Zfp994 Eml2 Scimp Tbpl1 Tekt1 Srrd Aebp1 Galnt6 Ppp2r3c Snx16 Rev1 Armc7 Tfrc Kcnv1 Apold1 Mrpl30 Nup50
Mlxipl A230052G05Rik Lman1l Eid2 Rusc1 Sytl4 Mcur1 Neu2 Atp13a1 Sgtb Sec14l1 Cdt1 Hrh2 Pelo Prkdc Ski Eif2ak2 Gzmk Dsp Calcoco1 Aptx Pcbp2 Taf13 Phf1 Lrig2
Kif1b Ttbk1 Pitpnm3 Scin Rbbp5 Csmd2 Tlk1 B9d2 Rnf24 Tcim Podnl1 Tmub1 Csf1r Snap23 P4hb Psmg3 Slc2a13 Lrrc73 Dpp8 Gda Oacyl Sh2d1a Terb2 Ptpn9 Rln3
Cyp4v3 Agbl2 Lhx9 Riiad1 Papola Rab12 Tcf4 Fbxo8 Ret Il4 Slamf9 Kdm6a Ube2e2 Or6c38 Tes Tjp3 Tor1aip2 Lypd9 Nudt19 Ap3m1 2810408A11Rik Slc39a9 Fbxo36 Rnf150 Pcyt1a
Klhdc4 Dzank1 Cplx3 Gne Aif1 E2f1 Zfp455 Efcab14 Camk1d Rspo1 Doc2a Cr1l Commd1 Efcab8 Ash1l Ubl7 Tceal3 Lama1 Sgca Strn3 Armh1 Rnase6 Mtif3 Tomm34 Nup93
Vamp1 Ormdl3 Zcchc2 Lilrb4b Laptm5 Gas2l3 Sdc4 Pbx2 Mog Kif11 Rnf113a2 Ccdc18 Pycr1 Snx30 Farp1 Cd5 Tgs1 Golga7 Ccl5 Slc16a12 Mpv17l2 Hdac6 Dlst Eomes Nkapd1
Mnat1 Fbxo24 Dcaf13 Nvl Abhd12 Wdr95 Peli3 Gm973 Fanci Prodh2 Flnc Zfp788 Ccnt2 Gtpbp3 Fam78b Tubb5 Sox2 Xrcc2 Slc22a23 Prrx1 Acot5 Rtcb Klhl23 Ptpn18 Fndc10
Cpne8 Trub2 Ms4a1 Tdp1 Rcor3 Foxh1 Bcl2 Adgrv1 Map1lc3b Cdc42ep3 Ppa1 Spi1 Eif5 Gria1 Ammecr1 Pdk4 Gng2 Gatad2a Mmaa Kcna6 Mapre3 Ston1 Apon Pde5a Arl15
Mycl Atp10d Mak Shroom3 Knl1 Marchf2 Sfxn5 Spata22 Isg15 Fbxo2 Tmem9b Ess2 Mrpl20 Asb4 Ptms Lpar5 Ssx2ip Fbxl16 Ppp2r5a Senp6 Cdh18 Lamtor5 Anapc7 Vamp2 Zfp267
Ppp4r2 Fbxw10 Casp4 Iars1 Slc15a1 Bst1 H2ac18 Wscd2 Gpx6 Rdh14 Tapbpl Efcab6 Wdr37 Acbd3 Dnah11 Slc17a5 Suds3 Ldlrad4 Astl Traj31 Fgfr4 Sdc1 Tmprss2 Axin2 Ube2n
Tmem205 Anxa9 Spcs3 Pou2f2 Rpap1 Bbs5 Ttll9 Ssmem1 Mfhas1 Acvr1c Grb10 Erfe Capn7 Krt4 Arhgap1 Pgr Catsperd Smurf2 Palmd St14 Ifi44l Ercc6l Ncmap Thy1 Sit1
Habp4 Otud6b Nlrp1b Kcnma1 Mtr Gm5784 Pex7 Nkx6-1 Ptp4a1 Btnl4 Ifitm5 Bcl2a1a Skic2 Themis Cyfip1 Ca8 Mrpl55 Ccdc63 Uba7 Insr Ca11 Arfgef3 Gm21411 Plb1 Sox5
L2hgdh Slco2a1 Aldh3b2 Cfap74 Ska1 Ccdc38 Ifna2 Msrb1 Pik3ap1 Gm10643 Ralgapa2 Ak1 Parp4 Armh3 Cnbp Ccdc117 Afdn Dmrta1 Them7 Sctr Pacs2 Capn12 Sack1b Bnip3 Fgf17
Slc25a25 Fbp2 Fars2 Morn3 Fam3c Pgbd5 Prickle2 Kdm5c Cyp2s1 Ubr5 Mef2b Adcy1 Tmem190 Serpinb6a Atp2c2 Nudt17 Mapk1ip1 P2rx2 Hcn2 Fam151b Kbtbd8 Ankrd11 Prmt5 Prelid2 Ear10
Angpt4 Riox1 Pgpep1 Ppp6r1 Cuedc2 Cbln4 Mark2 Slc29a2 Gmeb2 Accs Tk1 Amn1 Hfe Ccdc57 Zfp85 Cyp7b1 Nexmif Slc52a3 Acta2 Pank4 Lhfpl3 Snx22 P2rx1 Asxl1 Hectd4
Appbp2 Nexn Pcdhga6 Eps15l1 Ckb H2-T22 Tyrobp Mettl14 Sav1 Cntln Cnn1 Tomm40l Dusp8 Ubap1 Hpgds Gtse1 Mrpl58 Il17rd Pcdhb14 Ints4 Smarcd3 Atp6ap1l Gm20604 Gfer Lepr
Sertm1 Igkv4-90 C8a Ranbp2 Zfp334 Olfml2a Crtc3 Hsfy2 Zfp92 Acsl6 Mmp21 Dtwd1 Prkaa2 Prdx6 Tceal8 Lrrc10b Blvrb Prss23 Mrps35 Tmem234 Tgfb2 Galk2 Srcin1 Lrrfip1 Rasl2-9
Ephb1 Efna5 Morn1 Eno3 Rpl31 Garem2 Ssbp4 Socs2 Gemin6 Tuba3a Cyp4b1 Vopp1 Nnmt Stat6 Pnldc1 Eif2s3y Zfp961 Ankrd13a Pdgfrb Tmem165 Rtn3 Itln1 Sspo Nemp2 Timp4
Sema4f Ccm2 Hdac10 Mier2 Mixl1 Gm10719 C1ql4 Vps29 Fermt1 Zfp65 Igkv9-120 Nsl1 Krt73 Abcg5 Cdpf1 Ostm1 Prss47 Zfp111 Pnpla8 Ublcp1 Lgr4 Slc6a15 Pcdh12 Gas6 Map3k1
Ehmt2 Slc18a3 Naf1 Ccl12 Mcl1 Clybl Rasa4 Actr6 Nploc4 Or7g21 Smtn Mst1 Mien1 Csgalnact2 Zfp407 Mrps6 Wdpcp Sh2b3 Eftud2 Reln Pld5 Smc1a Rcan3 C2cd4b B3gat1
Naa11 Zmynd8 Zfand3 Kif21b Slc49a4 Tmem200a Dixdc1 Nelfcd Tac1 Rnaseh2b Mt-Cyb Gm17651 Eno1 Zbtb8os AI987944 Creld1 Aebp2 Ptger3 Mkrn1 Mid2 Anapc4 Armc8 Utp15 Gm9837 Lhx6
Ppm1j Slc22a15 Ttll10 Fads2 Mcidas Cln6 Xrcc1 Pramel51 Chmp4b Cplane2 Thnsl1 Rffl Tdpoz8 Fmn1 Eif4g2 Akap9 Herpud2 Cbln2 Ccdc85a Cbr4 Cryz Frmd5 Gm10974 Tuba1c Insyn1
Kcnt1 9430069I07Rik Slc13a5 Pcdhgb1 Alg6 Prkcz Wfdc10 Rdh13 Thap4 Gm28036 Sp1 Impa2 Nrarp Kif7 Nxf2 Dnm1l Igkv14-126 Dpy19l2 Eva1b Peg10 Tsr3 Rpl18a Map9 Arx Sema7a
Mapk15 Tstd1 Mpp3 Ift172 Ppp1r13b Maged1 Cdkal1 Slc44a1 Slc7a15 Dolk Ap1s3 Wasl Mroh2a Adnp2 Patl2 Fgf12 Ctrb1 Lyrm4 Cntnap5a Krt76 Ticrr Ccdc66 Evi5 Lsp1 Htr7
Kcng3 Ltf Ell2 Asic2 Scamp5 Ndufb11 Nhp2 Zfp935 Mboat7 Rxfp3 Awat2 Cep170b Sorbs3 Plcd1 Svbp Trib1 Evpl Trim71 Cep20 Strc Prmt3 Nudt22 Rassf1 Snrk Sycp2
Rfc3 Scfd1 Dipk1b Aqp12 Stoml1 Wdr74 Lzts3 Gm17349 Lyzl6 Gm21863 Arpp21 Gfra3 Ctsl Xab2 Gm42878 Ms4a19 Ube2d2a Psen1 Fgl2 Cnn3 Tbkbp1 Zkscan3 Cntn1 Wdr41 Rassf7
Sult6b1 Kctd8 Prob1 Slc25a46 Ighv1-85 Tektl1 Immt Trim30d Chl1 Gm11175 Zfp830 Mypop Smim5 Nudt7 Sap25 Tnks2 Slc30a8 Hip1 Asph Adcy9 St8sia6 Ube2v1 Alx3 Fmr1 Gtf2h4
Mettl23 Dnaaf5 Tmem239 Hnrnpl Rps13 Creb1 Ankrd10 Nfrkb Tmem150b Sh2d2a Nomo1 Tuba1b Ecscr Paf1 Kbtbd6 Wnk4 Fgfrl1 Rnf11 Ighg3 Tspyl3 Pgam1 Ap3m2 Tesk2 Taf7 Gimap6
Cldn34c1 Zfp109 Rpl11 Macir Trip6 A530084C06Rik Nsmf Soat1 Tnpo2 Tsc22d2 Spesp1 Eif2s2 Bpifb3 Gnat2 Clip2 Il3ra H2-Q2 Mypn Ltb4r1 Taf4b Ercc8 Svopl Homez Arhgap25 Sod1
Zfp644 Fam90a1b Alpk3 Spef2 Rfx8 Edem2 Fastkd2 St7 Zfp810 Bace2 Tmem233 Tuba4a Spcs1 Slc43a1 Polr2m Ccdc169 Coro2a Angel1 Bnip3l Eif1a Slc25a12 Ice2 Men1 Mindy4 Ghitm
Usf3 Hrk Park7 Zbtb10 Adamts14 Sart1 Hsh2d Spag16 Pdxdc1 Nmral1 Gypa Uxs1 Cstf2 Haspin Hcst Slc5a4b Rab19 Stt3a Fbxo22 Ivd Mettl1 Luc7l3 Jrkl Slc37a4 P3h2
Ppp1cc Hspb6 Cdkn1b Ctnnbl1 Soat2 Orai3 Gm10577 Polr1g Ankrd24 Scel Daw1 Tzmp1 Tspan13 Mapk1 Chac1 Igkv4-80 Rtn2 Polr1f Tmprss5 Rhno1 Zfp729b Ccdc149 Etv5 A630095N17Rik Echdc1
Slc24a5 C2cd3 Adam33 Srsf11 Dnmbp Lysmd1 Ubxn4 Lgi4 Klrd1 Gpatch2 Qsox1 Hdhd5 St8sia1 Thsd7b Shisa4 Tbcd Ppm1k I0C0044D17Rik Fmo4 Elp5 Slc33a1 Pdcd6ip Bag1 Cnksr3 Mgat4e
Mansc4 Entpd1 Pitpnm1 Uqcc4 Wbp2 Ccdc51 Il31 Slc4a11 Ypel4 Mturn Trdv2-2 Cimip2a Nme5 Hcfc1 Or9s27 Itgbl1 Ppargc1b Pepd Afmid Smim12 Rell1 Rhobtb1 Lrriq3 Cstb Tpk1
Heyl Blvra Thsd1 Gm525 Capn1 Klhl32 Gm10945 Pcdhga10 Riok1 Pdlim5 Acsl5 Or52n4 Mrpl21 Sdhb Polr1has Paxip1 Gsdmc Chid1 Pias4 Tex10 Uba52 Ndst4 Sult6b2 Pde6c Rnls
Trgv7 Rlbp1 Magea2 Rfx1 Arap1 Ankrd34b Gla Brsk2 Tuft1 Elovl2 Rab39b Anxa7 Ndufa5 Itpr1 Pnma3 Ptafr Ndufs6 Trim32 Stard6 Ptgs2 Smchd1 Rassf8 Slc25a36 Tmem140 Slc9d1
Kynu Hsp90aa1 Dexi Naa50 Prkg2 A530016L24Rik Atg12 Pi4ka Btbd17 Tnik Cited1 Grm3 Slpi Zfp574 Igll1 Gabpa Aqp3 Nkapl Mospd1 Col11a2 Ptgs1 Prr14l Itpk1 Eif2b4 Lce6a
Pofut2 Spata16 Gbp5 Mpzl1 Sh3bgrl3 Nrbp2 Extl2 Syndig1l Egln3 Rpl27 Lyplal1 Plekhm1 Rnf207 Igbp1 P2ry10 Tenm2 Tmx2 Reck Slco6d1 Fbxo41 Trim34b Tnpo3 Gmfb Dpyd Stpg4
6330409D20Rik Cpxm1 Rrp9 Tmed4 Sike1 Stxbp4 Tceal9 Vcp Pip5k1b Cd151 Dph6 Thrap3 Slc4a2 Sh2d5 Dctd Lsamp Myg1 Czib Gm10717 Pcdhb1 Pgap6 Marchf11 Ido1 Slc8a2 Ndc1
Adamts3 Tmem14a Slc22a3 Iqsec1 Tnfsf10 Tbxas1 Hoxa2 Nkx6-2 Ralgapa1 Fyttd1 Pfas Orai1 Proser1 Dntt Fbxo44 Gcnt7 Nubp2 Pus10 Nde1 1700019A02Rik Efcab11 Timm10 Gm128 Bltp3a Uqcrh
Brk1 Zfp141 Pcdha10 Atp1b4 Ptpn20 Dnajb9 Efna2 Scgn Pigp Hoxb9 Nova2 Ptpdc1 Acy3 Mrgpra6 Acy1 Pdcd2 AU040320 Lrrc15 Wdr55 Ttc32 Pcf11 Rabgap1 1700064H15Rik Tmem37 Cmtm3
Sucla2 Vwc2l Fbxw4 Prr33 Mblac1 Trim14 Snhg16 Mcee Taf1a Tmem144 Gata4 Krt83 Septin5 Micos10 Slc25a33 Olfml1 Acadvl Rps16 D130043K22Rik Vwc2 Foxp2 Aldh18a1 Rgs12 Dnajc9 Cdyl
Cnih4 Atf7ip2 Slc22a17 Epb41 Snx24 Eif3m Pgam2 Trav10d Reps2 Ube2d1 Plscr3 Fat4 Il1r2 Zbtb18 Ndst1 Grk5 Cfap47 Col4a3 Kcnu1 Adnp Copb2 Crip2 Aftph Rsrc2 Cd34
Slco6c1 Mndal Cul4a Elp1 E4f1 Rpl7a Mrc1 Ctns Dnah3 Slc17a9 Cdh26 Clec3a Aacs Calm3 Dnajc16 Slc25a28 Gm5617 Bpifb5 Lrrc4b Coa8 Plppr5 Gata3os Myod1 Ttll8 Nsmce3
Lax1 Crym Cachd1 Dffb Pou2af1 Gm14325 Wdr1 Tmed9 Dpysl3 D630036H23Rik Msx2 Enah Xxylt1 Gm9817 Kremen2 Rraga Abtb2 Bsn Tcea1 Ankrd29 Git1 Tnfsf18 Mov10l1 Rasa2 Pcx
Gm11020 Krt1 Eef1d Dmrt2 Chst4 Csrp1 Dcp2 Smim8 Ccdc28a Hax1 Nt5c Ttc14 Mrtfa Ctdsp1 Ascl4 Fhl3 Rae1 Themis3 Peli2 Tbck Rassf2 Fkbp5 Kif18b Anapc15 Nbeal1
Tsr1 Mms19 Adap1 Ecd Hps6 H2ac20 Traf3 Lst1 Rad54b Dhrs11 Chm Ttc38 Mettl2 Auts2 Carns1 Vps26b Gm20390 Cryga Kcnj15 Pom121 Parvb Btn2a2 Nucb1 Dach1 H2ac23
Gm29427 Magee1 Gorasp1 4933424G06Rik Plekho1 Abca6 Synm Magea14 Ttll3 Plpp1 Cga Timp1 Me3 Dlg4 Map2k6 Slc22a2 Marchf8 Elmod1 Cd82 Lgi1 Cep43 Rac2 Myadml2 Rps6kl1 Shank1
Lrrc3b Mcemp1 Hbegf Lsm1 Nmnat1 Vwa3a Nudt16 Klk1 Trappc6b Rfx3 Gm28308 Duxf3 Sec14l4 Haghl Hoxa7 Supt16 Fsd1 Ctdsp2 Surf2 Oxct1 Cd180 Cacnb3 Tnfaip8 Unc5b Arsb
Scoc Ust Tmem44 Pfn2 Med13l Cd200r1 Ddx4 Snrnp25 Mfsd1 Cinp Rtn4 Ttyh2 Esrrg Fhip2b Lilra6 Mpzl3 Scgb1c1 Dnaaf3 Atp6v1d Rbm5 Pam Endod1 Xntrpc Pcsk1 Phgdh
Sp4 Use1 Frs2 Ptpn14 Il9r Urb1 Negr1 Zfp658 Zfp46 Garin1a Cimap2 Stk39 Fbxl22 Commd4 Fam216a Nfatc2 Pjvk Timm9 Kcnip2 Dnhd1 Kank4 Atp13a3 Elavl3 Tedc1 Rgs7bp
Ptpn2 Lrp8 Ephx3 Cox10 Jade2 Trim46 Fn3krp Adh1 Zfp36l2 Igkv12-46 Eln Exosc1 Mpv17 Fbxo33 Stub1 Taco1 Gm20449 Magi3 Ct55 Pnliprp1 Trav7n-4 Matn4 Cmtm2b Sfrp2 Aox3
Clock Btbd16 Acot2 Qtman Cpb1 Ndst3 Ramac Ndufb6 Mbtps1 1700018B08Rik Sass6 Timm22 Zfp558 Atp2b3 Zcchc14 Dcps Setd2 Tarbp2 Mgat4d Lama5 Lpcat1 Lsm11 Tmem121b Gm3164 Rpap3
Ska3 Frzb Hsd17b2 Zbtb34 Yod1 Rhbdf2 Myo1h Pcdh11x Lars1 Eda2r Or52a33 Rdm1 Fads3 Pck2 Alkal1 Actrt3 Pde4a Ncbp3 Slc25a41 Ofcc1 Msantd2 Adck5 Pnrc1 Vezt Rnase2a
Vwa8 Cdh20 Nbn Itga11 Efemp2 Aig1 Tubgcp6 Magoh Hdac5 Slco3a1 Nrros Spata31d1b Mad2l2 Emid1 Acox3 Casp6 Kxd1 Cop1 Slc5a7 Ssbp3 Rpl4 Atxn7l1 Heg1 Dusp5 Ccdc107
Acvr2b Aspscr1 Dennd5a Rptor Galc Ttc23 Tpra1 Wrap73 Rnf157 Cmtm1 Prkaa1 Zfp945 Ice1 Or6s1 Rtraf Cox7a2 Nkx1-2 Sqstm1 Tfcp2l1 Cep55 Sec63 Ddx31 Pex26 Dnm2 Prr12
Zfp456 Srd5a3 Slc26a2 Gm13283 Ankef1 Mdh1 Carinh Bri3bp Ints5 Ebf2 Ca4 Cdc42ep2 Folr1 Rem2 Plekha7 Nom1 Gss 9330159F19Rik Bend7 Rasgrp1 Sostdc1 Ndufb3 Psme2 H1f1 Ptpn4
Lemd1 G3bp2 Snw1 Nup85 Gm9955 Arhgap6 Ankrd52 Ackr4 Rgs18 Rhbdd2 S100a16 Fancf Kif23 Ldlrad1 Zfp1004 Kank3 Anxa3 Topaz1 Abca1 Zdbf2 Zfp580 Hikeshi Arl6ip4 Cmc2 Kif13b
Thsd4 Anapc10 Poldip2 Sorbs2 Lrrc9 Nfkbil1 Errfi1 Stab2 Cys1 Cep85 Ttc9b Nlrc4 Gstt1 Nars2 Sox17 Sppl2b Thumpd1 Fgf21 Dab2ip Zdhhc21 Ogdhl Orc4 Mier1 Gm5565 Galnt9
Nae1 Apbb3 Rerg Prkcg Ntan1 Syce3 Scn4a Perp Mmp11 Cyp2d22 Pkib CN725425 Prrc2c Emx1 Stmn2 Irgm2 Bag5 Dnaaf19 Pcdhga5 Fam3b Ift38 Sgf29 Myo19 Pbx1 Eral1
Atf7 Gstt2 Rheb Dsg3 Ptk7 Fcrl1 Fgd4 Nox4 Yy1 Rab3ip Themis2 Xkrx Lkaaear1 Hmbox1 Dapp1 Inpp4a Kbtbd4 Fam228b Gm14412 Ece2 Scn5a Rpl15 Dlg5 Slc66a1 Maneal
Wdr48 Il12b Aass H3-3a Arpc3 Zfp280c Rabep1 Cep152 Plekhg2 Tcf3 Stam2 Gm49486 Haus2 Svip Fam135a Cetn1 Oxld1 E030030I06Rik Rab22a Cks2 Elovl1 Rbmxl1 Hexim1 Celf6 Ninj2
Ercc1 Mbd3 Arpp19 Scd1 Bspry Gm43518 Idnk Lacc1 Mvd Kantr Slc38a4 Cdk19 Zbtb17 Lgals9 Trpc4 Glipr1 Cd80 Msx1 Prpsap1 Il13ra2 Pkd1l2 Psip1 Spag9 Tac4 Pgrmc1
Rexo2 Top1mt Zfp606 Cobll1 Hpcal1 Sirpa Rbm25 Fbxl9 Wdr73 Tmem62 Pign Khdc4 Hmgn1 Fbxl13 Myd88 Rps21 Cntd1 Tsr2 B3galt1 Zfp998 Elp4 Unc13d Hsf4 Tmem129 Eri3
Arl14ep Ndufs3 Traf3ip3 Emc3 Lcor Eif5a2 Nek2 Gde1 Tnfrsf19 Sod3 Or7e178 Gm10549 Gna15 Rcn3 Tbcel Igkv14-111 Trpt1 Gpr132 Lats1 Tmem33 Prss48 Krt7 Wwc1 Clpb Rps14
Wipf2 Tbcc Adamts19 Nucleolin Cdcp1 Crtac1 Gnaq Sipa1l1 Slc10a5 Pramel12 Chst12 Gemin8 AI182371 Kank1 Dus1l Zmiz1 Traj49 Mrpl24 Trdv1 Pten Gtf3c2 Cdk15 Chuk Osgepl1 Rps29
Usp18 Slc60a2c Palm3 Psme3 Nepn Gsx1 Ndufaf5 Parp14 Acadm Fabp3 Cep295nl 2310033P09Rik Ifi209 Ifne Ifnar1 Mro Ncf1 Six1 Inpp5k Gm9776 Vps13a Arpc1b Crispld1 Man1a Acsl3
Ikzf4 Sytl1 Garin1b H4c1 Tmprss12 Olfm2 Ankrd42 Nlrp9b Igsf23 Adgra2 Sema3a Slc30a6 Rps28 Snai3 Rbpms2 Tmem191 Or51h7 Def8 Alox15 Dph2 Faxc Il33 Ppp4r3b Tpp1 Golph3
Ppp3r1 Gtf2h3 Psen2 Lsmem1 Ark2c Cldn14 Nktr Lpar4 4933428G20Rik Coq2 S100a10 Mogs Gapdh Idua Mmgt2 Slx1b Mrpl4 Zswim6 Fam111a Gart Hnrnpu Fsd1l Ugp2 Kiss1r Sh3gl1
Dync2li1 Gfod2 Tnfsfm13 Dnah10 Vps54 Lmbr1l Chmp2b Noa1 Lrrc38 Gm10797 Naa10 Nlrc5 Erbb2 Tmem147 Pbld2 Psph Fam98b Prorp Phtf2 Prr13 Tmem253 Akap11 Ptgds Treml2 Dglucy
Fgf22 Nmnat3 Cyb561d2 Tmem35b Exd1 Slc25a3 Atp4b Gpr83 Celf2 Lpo Sec13 Il1rapl2 Pgrmc2 Ryr1 Clcnka Ccni Ccdc68 Taar6 Sharpin Ralb Myl2 Ighd Smim17 Rplp1 St8sia2
Btla Itgb4 Acss3 Gap43 Atp6v1c2 Gdpd1 Garin5a Adcyap1r1 Slc17a7 Baz2a Colgalt1 Dph3 Ago1 Tgoln1 Ndufs8 Rnf31 Kctd21 Sohlh1 Skp1 Pgr15l Adgrg6 Thoc1 Jmjd6 Adat1 G6pc1
Nsmce2 Zfp804b Suv39h1 Prkrip1 Hsph1 Mt3 Calm1 Ccne2 Sema4d Pitpnm2 Rgs4 Gabarap Zscan25 Nsun2 Pex5 Gon7 Epha1 Akt2 Ric3 Gm9925 Sult4a1 Prr16 Rufy3 Kdm7a Zbtb7c
Cdhr1 Dcaf5 Krt32 Dhx58 Pard6g Med14 Gucy1b1 Thoc3 Tor2a R3hdm1 Pus1 Gmip Zfp936 Rassf6 Mtch1 Snx6 Or2bd2 Calb2 Decr2 Eif3c Pak4 Dhdds Igkv1-35 Xk Clic5
Tmem176b Bicc1 Ndufa8 Epha4 Krt28 Nt5dc3 Nek1 Cdca3 Vasp Eif2b5 Gm9 Creg2 Alox5ap Jph2 Pcdhb16 Igfbpl1 Ctdspl Antxr1 Zfp995 Eif1ax Dscam Cpt1b Pclo Cdkn2aip Phf6
Ccdc86 Tnnt3 Nsd3 Egfr Actn2 Hif3a Agt Pitx1 Ube2r2 Slit1 Psmd1 Mmel1 Chil5 Hoxd8 Tmem8b Senp7 Slc22a29 Med4 Vps35 Iqgap2 Notch3 Lrrc52 Adra1b Oxgr1 Fcf1
Abhd17c Fkbp1b Pnma1 Srgn Nudt4 Dtx3l Tbc1d8 Polr3gl Atxn1l Esf1 Apool Kif20b Map4k3 Creb5 Ppp4r3a Kcna2 Psma1 H2bc18 Akr1b1 Prdm9 Vmn2r74 Stx8 Defb20 Rasl11b Hspa4
Spred2 Tbc1d4 Fndc4 Anp32b Arf6 Gsk3b Pla2g12b Gal3st3 Psma2 Mrpl32 Med13 Pxylp1 Cthrc1 Rarg Tgif2 Fbxo46 Nup62cl Pcmtd1 Il2 Rbak Cmtm7 Arhgef28 Ift22 Nfatc3 Terf2
Cspg4 Srr Plpbp Napg Nsfl1c Tprn Ubash3a Rnf212 Gm7168 Tmem132c Rpl22 Wwc2 Gemin5 Sdr9c7 C87499 Ina Poll Tifa Thap2 Dcc Itga4 Glb1l Blk Gimap1 Fbxo9
Slc46a1 Mthfs Hsd17b1 Myo9b Tmem229a Slc30a2 Lrrc4c Cpped1 Celf1 Nop14 Dhodh Dnph1 Xpr1 Mastl Col28a1 Psma6 Snx1 Ncor2 Parp8 H2bc14 Ncapd2 Lrrc26 Gfpt1 Plekha8 Adamtsl2
Slc6a11 Ift46 Gm9903 Rftn1 Snai1 Dscaml1 Arel1 Prdm4 Vwa5b1 Ralgds Ubqln3 Snx4 Tmx4 Dpys Ldhd Ddb2 Mapre1 Kat6a Hspb9 Mmp8 Gpr174 Arid4b Slc38a11 Polr1h Tent4a
Grk6 Prkg1 Polr1e Zfp36l3 Nrk Gm527 Ctnnd2 Slc39a14 Dennd2a Bbs2 Prdx5 Epcam Gm5447 Slc30a7 Elf5 Gstcd Tmbim4 Slfn1 Ogt Tpm3 Pcdh1 Ajm1 Zfp950 Fmo2 Sash3
Anxa2 Pomgnt2 Tm4sf1 Mtor H2ac1 Dsn1 Tsfm Glis1 Nuak2 Rpusd2 Septin8 Erg Sdccag8 Slc60a2b Adss1 Cdc42bpg H2az2 Aqp1 Samd1 Naip5 Pde6d Gm4779 Arrb1 Elovl5 Lhx2
Ubn1 Lrrc57 Gosr1 H2bc4 Tmem218 Uqcr10 Rprd1b Gstz1 Bpifa3 Usp21 Bmp4 Trps1 Rhot2 Disp3 Ptbp3 Kctd10 Lrrc8b Mphosph9 Tmem43 Cdc5l Htr3a Tmem59 Sppl2a Slc6a17 Fabp4
Rnf2 Kcng1 Gm15557 Aplp1 Plcb2 Klhl18 Kctd5 Limd2 Lbhd1 Fam20c Inpp5f Svep1 Gnl1 Mau2 Eif3d Lig3 Gstt3 Pdia4 Mipep Adh6a Rpl41 Ndufaf3 Tunar Kat8 Mrps18c
Lcn6 Cct3 Hspa1b Pla2g2d Nrp2 P2ry13 Mlkl Anapc16 Muc17 Hyou1 C4b Dennd4b Ascl1 Slc26a5 Pomt1 Mafb Dr1 Antxrl Ankrd44 Nckap1l Prss30 Acvrl1 Slc5a1 Pcif1 Txndc16
Rab14 Tbx22 Gltp Rtn4rl1 Rasgrp4 Fam171a1
